Organism: Xenopus tropicalis
Source: Gene Ontology annotations
Aspect: cellular component
Evidence codes: IBA biological aspect of ancestor; IEA electronic annotation

Genes annotated directly (2):
- cdc5l (cell division cycle 5 like): part of, IEA; IBA
- prpf19 (pre-mRNA processing factor 19): part of, IEA; IBA

Genes annotated directly: part of, IBA (4):
- bcas2 (breast carcinoma amplified sequence 2)
- isy1 (ISY1 splicing factor homolog)
- plrg1 (pleiotropic regulator 1)
- xab2 (XPA binding protein 2)

GO term: Prp19 complex
A protein complex consisting of Prp19 and associated proteins that is involved in the transition from the precatalytic spliceosome to the activated form that catalyzes step 1 of splicing, and which remains associated with the spliceosome through the second catalytic step. It is widely conserved, found in both yeast and mammals, though the exact composition varies. In S. cerevisiae, it contains Prp19p, Ntc20p, Snt309p, Isy1p, Syf2p, Cwc2p, Prp46p, Clf1p, Cef1p, and Syf1p.
Identifier: GO:0000974
Parent terms: is a protein-containing complex
